Organism: Rattus norvegicus
Source: Gene Ontology annotations
Aspect: biological process
Evidence codes: ISO sequence orthology; ISS sequence or structural similarity

Genes annotated directly (3):
- Tmem79 (transmembrane protein 79): acts upstream of or within, ISO
- Duox1 (dual oxidase 1): involved in, ISS; ISO
- Duox2 (dual oxidase 2): involved in, ISS

GO term: cuticle development
The chemical reactions and pathways resulting in the formation of a cuticle, the outer layer of some animals and plants, which acts to prevent water loss.
Identifier: GO:0042335
Synonyms: cuticle anabolism; cuticle biosynthesis; cuticle biosynthetic process; cuticle formation; cuticle synthesis
Parent terms: is a anatomical structure development; part of multicellular organism development
